# dipeptide import across plasma membrane

Organism: Bos taurus
Source: Gene Ontology annotations
Aspect: biological process
Evidence codes: IBA biological aspect of ancestor; IEA electronic annotation; ISS sequence or structural similarity

The directed movement of a dipeptide from outside of a cell, across the plasma membrane and into the cytosol.

Genes annotated directly (4):
- SLC15A1 (solute carrier family 15 member 1): involved in, IBA
- SLC15A2 (solute carrier family 15 member 2): involved in, IEA
- SLC15A3 (solute carrier family 15 member 3): involved in, IBA; IEA
- SLC15A4 (solute carrier family 15 member 4): involved in, ISS; IBA; IEA

Identifier: GO:0140206
Parent terms: is a dipeptide transmembrane transport; is a oligopeptide import across plasma membrane
